Organism: Homo sapiens
Source: GeneSigDB
Tissue: Leukemia
Study organism: Human
Platform: affy_HG-U95Av2
Source paper: PMID 12086872, Table11a1

Genes (36):
ABL1, ACTN1, AGPS, AKR1C3, ATM, BST2, BTG2, CAPZB, CASP10, CASP8, CCND2, CLEC2B, CNN3, CRADD, CTDSPL, DGKD, DPYD, ECM1, ENG, GPAA1, GYPC, IL10RB, JCHAIN, LGMN, MAPKAPK3,
NPC1, PON2, SEPTIN11, SLC2A5, SPARC, STARD7, TAPBPL, TRAM2, TSC22D4, TUBA4A, UTP3

Signature: Leukemia_Yeoh02_40genes_BCR-ABL
Table 11a. Genes selected by Chi-square: BCR-ABL
